negative regulation of vascular wound healing
Canis lupus familiaris, Gene Ontology annotations

Any process that decreases the rate, frequency, or extent of blood vessel formation when new vessels emerge from the proliferation of pre-existing blood vessels and contribute to the series of events that restore integrity to damaged vasculature.

Identifier: GO:0061044
Parent terms: is a negative regulation of angiogenesis; is a regulation of vascular wound healing; is a negative regulation of wound healing
Regulates: negatively regulates vascular wound healing
Aspect: biological process
Evidence codes: IBA biological aspect of ancestor; IEA electronic annotation

Genes annotated directly (3):
- SERPINE1 (serpin family E member 1): involved in, IBA; IEA
- TNF (tumor necrosis factor): involved in, IEA
- ALOX5 (arachidonate 5-lipoxygenase): involved in, IEA
